Organism: Homo sapiens
Source: miEAA, miRPathDB Reactome mature

microRNAs (100):
hsa-miR-16-5p hsa-miR-29b-3p hsa-miR-181b-5p hsa-miR-423-3p hsa-miR-1909-3p hsa-miR-222-3p hsa-miR-483-3p hsa-miR-6732-5p hsa-miR-668-3p hsa-miR-133a-3p hsa-miR-1296-5p hsa-miR-19a-3p hsa-miR-223-3p hsa-miR-199a-5p hsa-miR-503-5p hsa-miR-200a-3p hsa-miR-98-5p hsa-miR-221-3p hsa-miR-493-3p hsa-miR-4475 hsa-let-7g-5p hsa-miR-15a-5p hsa-miR-451a hsa-miR-2054 hsa-miR-133b
hsa-miR-646 hsa-miR-200c-3p hsa-miR-17-3p hsa-miR-1199-3p hsa-miR-30c-5p hsa-miR-6826-5p hsa-miR-95-3p hsa-miR-146a-5p hsa-miR-143-3p hsa-miR-200b-3p hsa-miR-15b-5p hsa-miR-543 hsa-miR-93-5p hsa-miR-126-3p hsa-miR-2681-5p hsa-miR-224-5p hsa-miR-4304 hsa-miR-125b-5p hsa-miR-1181 hsa-miR-6716-5p hsa-miR-125a-5p hsa-miR-4804-5p hsa-miR-29a-3p hsa-miR-6068 hsa-miR-6750-5p
hsa-miR-155-5p hsa-miR-193a-3p hsa-miR-184 hsa-miR-497-5p hsa-miR-130a-3p hsa-miR-30a-5p hsa-miR-4804-3p hsa-miR-218-5p hsa-miR-96-5p hsa-miR-195-5p hsa-miR-365a-3p hsa-miR-146b-5p hsa-miR-1-3p hsa-miR-148a-3p hsa-miR-203a-3p hsa-miR-206 hsa-miR-139-5p hsa-miR-96-3p hsa-miR-145-5p hsa-miR-6822-5p hsa-miR-152-3p hsa-miR-1277-3p hsa-miR-424-5p hsa-miR-140-5p hsa-miR-3152-3p
hsa-miR-503-3p hsa-miR-23b-3p hsa-miR-18a-5p hsa-miR-6722-3p hsa-miR-582-5p hsa-miR-3927-5p hsa-miR-4471 hsa-miR-8059 hsa-miR-31-3p hsa-miR-132-3p hsa-miR-101-3p hsa-miR-20a-5p hsa-miR-17-5p hsa-miR-6873-5p hsa-miR-651-3p hsa-miR-708-5p hsa-miR-574-3p hsa-miR-34a-5p hsa-miR-624-5p hsa-miR-429 hsa-miR-214-3p hsa-miR-324-3p hsa-miR-21-5p hsa-miR-106b-5p hsa-miR-9-3p

microRNA set: Immune System
